microRNA set: Cdk9
Species: Mus musculus
Database: miEAA, TransmiR Transcription factors precursor

microRNAs (39):
mmu-mir-101c mmu-mir-12188 mmu-mir-12197 mmu-mir-1938 mmu-mir-1945 mmu-mir-1946b mmu-mir-290a mmu-mir-291a mmu-mir-291b mmu-mir-292a mmu-mir-293 mmu-mir-294 mmu-mir-295 mmu-mir-3064 mmu-mir-3084-1 mmu-mir-484 mmu-mir-5618 mmu-mir-5620 mmu-mir-6236 mmu-mir-6345 mmu-mir-6899 mmu-mir-6902 mmu-mir-6905 mmu-mir-6907 mmu-mir-6934
mmu-mir-6935 mmu-mir-695 mmu-mir-6952 mmu-mir-6984 mmu-mir-7026 mmu-mir-7039 mmu-mir-7043 mmu-mir-7075 mmu-mir-7077 mmu-mir-7078 mmu-mir-7082 mmu-mir-7088 mmu-mir-744 mmu-mir-7665
